Gene list: growth variant WBPhenotype:0000030
Species: Caenorhabditis elegans
Database: WormEnrichr library RNAi Phenotypes WormBase 2018
Set type: genes associated with a phenotype

Genes (243):
acs-4, act-1, act-2, act-3, act-4, act-5, arcp-1, arf-6, atg-10, atg-13, atg-16.1, atg-16.2, atg-18, atg-2, atg-3, atg-4.1, atg-7, atg-9, bec-1, bed-2, C03D6.1, C24D10.2, C29F9.2, C47E12.2, C55A6.3,
C55A6.4, C55A6.6, cap-2, ceh-89, chs-2, cku-80, cpar-1, cpl-1, crn-2, crt-1, cyp-25A1, cyp-25A2, cyp-25A3, cyp-25A4, D1044.1, D1054.10, dbd-1, disl-2, dop-2, dre-1, dve-1, eef-2, eftu-2, eif-1.A, eif-2alpha,
eif-2Balpha, eif-2beta, eif-2gamma, elo-2, elo-3, elo-5, enpp-1, epg-2, epg-3, epg-4, epg-5, epg-6, epg-7, epg-8, exc-6, exos-3, F10C1.8, F11C3.1, F11G11.4, F13B12.3, F21G4.5, F29B9.7, F59F5.7, fzy-1, gld-2,
gldi-11, gldi-5, gmeb-3, gon-14, gtf-2E1, gut-2, H04M03.3, H06I04.3, his-10, his-18, his-19, his-21, his-28, his-3, his-31, his-43, his-46, his-48, his-50, his-51, his-53, his-56, his-58, his-60, his-61,
his-62, his-64, his-66, his-68, his-7, hmg-1.2, hrpa-1, hsp-3, hsp-4, hzl-1, icd-2, ifa-1, ifb-1, ifb-2, ifd-1, ifd-2, iff-2, ifg-1, ifp-1, iglr-2, ire-1, ivd-1, K04G7.1, K07F5.14, klp-15,
klp-16, let-363, lgg-1, lgg-2, lgg-3, lin-65, lrp-1, lrr-1, M01E10.3, mag-1, max-1, mca-3, mcm-6, mdt-4, mei-1, mog-4, mrpl-24, mrpl-40, mrpl-55, mrps-28, mrps-5, msp-10, msp-19, msp-36, msp-53,
msp-56, msp-76, msp-79, mtl-1, mtl-2, mtr-4, nduf-9, nduv-2, nep-16, nep-23, nfyc-1, nhr-182, nhx-2, nmtn-1, nuo-2, ogdh-1, pab-1, pals-22, pan-1, par-1, pat-6, pdhb-1, perm-5, phb-2, prx-13,
R05D3.8, rab-6.2, rabr-2, rack-1, rad-54.B, rba-1, rbm-28, rbm-39, rbx-1, rdy-2, rpl-10a, rpl-30, rpoa-49, rrp-1, rsl-24D1, rtfo-1, ruvb-1, sart-3, scl-13, sds-22, sdz-8, sfa-1, skpo-3, sluh-7, sma-5,
smk-1, snrp-200, spt-16, sre-20, srpa-72, srw-137, srw-6, str-16, str-205, sur-6, swsn-1, T02D1.4, T04G9.4, T16G1.9, T20D4.19, T22F7.3, tin-10, tin-9.1, tln-1, tomm-20, ugt-32, unc-112, unc-51, unc-60, utx-1,
vha-12, vha-15, vps-15, vps-34, vps-37, W02B3.3, warf-1, wwp-1, Y39A3A.2, Y54E10BR.2, Y65B4BL.1, Y71F9AL.12, Y72A10A.1, Y82E9BR.2, zhit-1, zipt-11, ZK418.5, ZK546.19
